Gene set: Octadecanoid formation from linoleic acid
Species: Homo sapiens
Database: Harmonizome dataset WikiPathways Pathways 2024
Link: https://www.wikipathways.org/pathways/WP5324.html
Set type: pathway
Association: protein-pathway associations from curated pathways
Measurement: association by literature curation

Genes (12):
ALOX12B, ALOX15, CYP1A2, EPHX3, CYP2C19, ALOXE3, CYP3A4, PTGS1, GPX4, CYP4A11, CYP2C9, CYP2C8
